Organism: Homo sapiens
Source: Harmonizome dataset GWASdb SNP-Phenotype Associations
Set type: phenotype
Association: gene-phenotype associations by manual GWAS curation
Measurement: genetic association by data aggregation from genome-wide association and other genetic association studies

Genes (17):
- ADK (adenosine kinase)
- CACNA1S (calcium voltage-gated channel subunit alpha1 S)
- HMGA2 (high mobility group AT-hook 2)
- BMP4 (bone morphogenetic protein 4)
- RAD51B (RAD51 paralog B)
- MSRB3 (methionine sulfoxide reductase B3)
- EDA (ectodysplasin A)
- TEX14 (testis expressed 14, intercellular bridge forming factor)
- LOC338667
- SKA2 (spindle and kinetochore associated complex subunit 2)
- HSF5 (heat shock transcription factor 5)
- CACNB2 (calcium voltage-gated channel auxiliary subunit beta 2)
- OPN1SW (opsin 1, short wave sensitive)
- IGF2BP1 (insulin like growth factor 2 mRNA binding protein 1)
- CES4A (carboxylesterase 4A)
- C14orf93 (chromosome 14 open reading frame 93)
- DLEU7 (deleted in lymphocytic leukemia 7)

Gene list: abnormality of dental eruption
An abnormality of tooth eruption. (Human Phenotype Ontology, HP_0006292)
Link: http://jjwanglab.org/gwasdb/gwasdb2/gwasdb2/go_trait/HP:0006292
